Organism: Homo sapiens
Source: Gene Ontology annotations
Aspect: molecular function
Evidence codes: IDA direct assay; IEA electronic annotation

Genes annotated directly (4):
- PHOSPHO1 (phosphoethanolamine/phosphocholine phosphatase 1): enables, IDA PMID:39992810
- SGMS1 (sphingomyelin synthase 1): enables, IDA PMID:37715942
- SGMS2 (sphingomyelin synthase 2): enables, IDA PMID:39510177
- SMPD1 (sphingomyelin phosphodiesterase 1): enables, IDA PMID:25339683; IEA

GO term: phosphatidylcholine phospholipase C activity
Catalysis of the reaction: a 1,2-diacyl-sn-glycero-3-phosphocholine + H2O = a 1,2-diacyl-sn-glycerol + H+ + phosphocholine.
Identifier: GO:0034480
Synonyms: phosphatidylcholine phospholipase C-type activity; phospholipase C, acting on phosphatidylcholine
Parent terms: is a C-type glycerophospholipase activity
